Organism: Homo sapiens
Source: GenCC gene-disease validity submissions

Genes (1):
- PRPS1 (phosphoribosyl pyrophosphate synthetase 1): limited (x-linked, ClinGen) PMID:7593598 PMID:8253776; strong (x-linked, Labcorp Genetics (formerly Invitae)) PMID:1664177 PMID:7593598; definitive (x-linked, G2P) PMID:171280 PMID:2423135; strong (x-linked, PanelApp Australia) PMID:7593598 PMID:17701896; 1 more

Disease: phosphoribosylpyrophosphate synthetase superactivity
Identifier: MONDO:0010395
